Organism: Rattus norvegicus
Source: Gene Ontology annotations
Aspect: cellular component
Evidence codes: IBA biological aspect of ancestor; IEA electronic annotation; ISO sequence orthology; ISS sequence or structural similarity

Genes annotated directly (8):
- Guca1a (guanylate cyclase activator 1A): is active in, IBA | located in, IEA; ISO
- Tmem237 (transmembrane protein 237): located in, ISO
- Slc24a2 (solute carrier family 24 member 2): located in, ISO
- Slc24a4 (solute carrier family 24 member 4): located in, IEA; ISO
- Guca1b (guanylate cyclase activator 1B): is active in, IBA | located in, IEA; ISO
- Gnb3 (G protein subunit beta 3): located in, ISS
- Rd3 (RD3 regulator of GUCY2D): located in, IEA; ISO
- Rgs9 (regulator of G-protein signaling 9): located in, ISS; IEA

GO term: cone photoreceptor outer segment
The outer segment of a vertebrate cone photoreceptor that contains membrane discs that are contiguous with the ciliary membrane and containing opsin photoreceptor proteins.
Identifier: GO:0120199
Parent terms: is a photoreceptor outer segment
